GO term: short-chain carboxylesterase activity
Species: Escherichia coli K-12
Database: Gene Ontology annotations
Description: Catalysis of the reaction: a carboxylic ester + H2O = an alcohol + a carboxylic anion, where the carboxylic chain has 8 or fewer carbon atoms.
Identifier: GO:0034338
Parent terms: is a carboxylic ester hydrolase activity
Child terms with annotated genes: acetylesterase activity (2)
Aspect: molecular function
Evidence codes: IBA biological aspect of ancestor; IDA direct assay

Genes annotated directly (3):
- aes (acetylesterase): enables, IDA PMID:9576853; IBA
- yjfP (carboxylesterase): enables, IDA PMID:26820469
- yheT (putative hydrolase YheT): enables, IBA

Further genes annotated to more specific terms (1):
- nanS (N-acetyl-9-O-acetylneuraminate esterase)
